SYT2 (Homo sapiens): relations recorded in curated interaction databases

SYT2 interacts with ACADL (IntAct/BioGRID) [PMID 26186194, 28514442, 33961781]; ADNP (BioGRID) [PMID 33961781]; AFF3 (BioGRID) [PMID 33961781]; AFF4 (BioGRID) [PMID 33961781]; AHCYL1 (BioGRID) [PMID 33961781]; AHCYL2 (BioGRID) [PMID 33961781]; ANKRD17 (BioGRID) [PMID 33961781]; AP3B1 (BioGRID) [PMID 33961781]; AP3B2 (BioGRID) [PMID 33961781]; APBA2 (BioGRID) [PMID 33961781]; AQP10 (IntAct/BioGRID) [PMID 32296183]; ARHGAP10 (BioGRID) [PMID 33961781]; ARIH1 (BioGRID) [PMID 33961781]; ARK2N (BioGRID) [PMID 33961781]; ARRB2 (BioGRID) [PMID 33961781]; BNIP2 (IntAct/BioGRID) [PMID 32296183]; BOD1 (BioGRID) [PMID 33961781]; BOP1 (BioGRID) [PMID 33961781]; BRPF1 (BioGRID) [PMID 33961781]; C1orf52 (BioGRID) [PMID 33961781]; C2CD5 (BioGRID) [PMID 33961781]; CAMKV (BioGRID) [PMID 33961781]; CCDC167 (IntAct/BioGRID) [PMID 32296183]; CD81 (IntAct) [PMID 32900848]; CDC34 (BioGRID) [PMID 33961781].
SYT2 interacts with CENPB (BioGRID) [PMID 33961781]; CERS6 (BioGRID) [PMID 33961781]; CHD9 (BioGRID) [PMID 33961781]; CHEK2 (BioGRID) [PMID 33961781]; CLDN4 (IntAct/BioGRID) [PMID 32296183]; CMTM3 (IntAct/BioGRID) [PMID 32296183]; COPS2 (BioGRID) [PMID 33961781]; COPS3 (BioGRID) [PMID 33961781]; COPS4 (BioGRID) [PMID 33961781]; COPS5 (BioGRID) [PMID 33961781]; COPS6 (BioGRID) [PMID 33961781]; COPS7A (BioGRID) [PMID 33961781]; COPS7B (BioGRID) [PMID 33961781]; CTDP1 (BioGRID) [PMID 33961781]; CTR9 (BioGRID) [PMID 33961781]; CUL4A (BioGRID) [PMID 33961781]; CUL4B (BioGRID) [PMID 33961781]; CUL7 (BioGRID) [PMID 31343991]; CWC22 (BioGRID) [PMID 33961781]; CWC27 (BioGRID) [PMID 33961781]; CYBC1 (BioGRID) [PMID 33961781]; DACH1 (BioGRID) [PMID 33961781]; DCAF16 (BioGRID) [PMID 33961781]; DCAF5 (BioGRID) [PMID 33961781]; EAF2 (BioGRID) [PMID 33961781].
SYT2 interacts with EIF2B1 (BioGRID) [PMID 33961781]; EIF2B2 (BioGRID) [PMID 33961781]; EIF2B3 (BioGRID) [PMID 33961781]; EIF2B4 (BioGRID) [PMID 33961781]; EIF2B5 (BioGRID) [PMID 33961781]; EPB41L5 (BioGRID) [PMID 33961781]; ERN1 (BioGRID) [PMID 33961781]; EXOG (BioGRID) [PMID 33961781]; FA2H (IntAct/BioGRID) [PMID 32296183]; FGFR1 (BioGRID) [PMID 33961781]; FIBP (BioGRID) [PMID 33961781]; FUNDC2 (IntAct/BioGRID) [PMID 32296183]; GPATCH2 (BioGRID) [PMID 33961781]; GPATCH8 (BioGRID) [PMID 33961781]; GPBP1L1 (BioGRID) [PMID 33961781]; HDGFL2 (BioGRID) [PMID 33961781]; HNRNPL (BioGRID) [PMID 28611215]; HTT (IntAct) [PMID 17500595, 32814053]; IFT46 (BioGRID) [PMID 33961781]; ITGAM (IntAct/BioGRID) [PMID 32296183]; JMJD6 (BioGRID) [PMID 33961781]; KANK1 (BioGRID) [PMID 33961781]; KLHL3 (HPRD) [PMID 10734137]; LAT (IntAct/BioGRID) [PMID 32296183]; LENG8 (BioGRID) [PMID 33961781].
SYT2 interacts with LEO1 (BioGRID) [PMID 33961781]; MADD (BioGRID) [PMID 33961781]; MALL (IntAct/BioGRID) [PMID 32296183]; MAP4K4 (BioGRID) [PMID 33961781]; MAPT (IntAct) [PMID 35063084]; MIER1 (BioGRID) [PMID 33961781]; MIP (IntAct/BioGRID) [PMID 32296183]; MLLT1 (BioGRID) [PMID 33961781]; MLLT3 (BioGRID) [PMID 33961781]; MTHFR (BioGRID) [PMID 33961781]; NAA15 (BioGRID) [PMID 33961781]; NAF1 (BioGRID) [PMID 33961781]; NAP1L3 (BioGRID) [PMID 33961781]; NAPB (IntAct/BioGRID) [PMID 32296183]; NOLC1 (BioGRID) [PMID 33961781]; NRXN1 (HPRD) [PMID 8901523]; ORMDL3 (IntAct/BioGRID) [PMID 32296183]; PAF1 (BioGRID) [PMID 33961781]; PIP4K2C (BioGRID) [PMID 33961781]; PITRM1 (HPRD) [PMID 11381094]; PLPP4 (IntAct/BioGRID) [PMID 32296183]; PMP22 (IntAct/BioGRID) [PMID 32296183]; PPM1G (BioGRID) [PMID 33961781]; PRKD2 (IntAct) [PMID 22909819]; PRPF40A (BioGRID) [PMID 33961781].
SYT2 interacts with RAD18 (BioGRID) [PMID 33961781]; RANBP10 (BioGRID) [PMID 33961781]; RBM25 (BioGRID) [PMID 33961781]; ROR1 (BioGRID) [PMID 33961781]; RTF1 (BioGRID) [PMID 33961781]; SETD1A (BioGRID) [PMID 33961781]; SIRT1 (BioGRID) [PMID 33961781]; SLC30A8 (IntAct/BioGRID) [PMID 32296183]; SLC35A1 (IntAct/BioGRID) [PMID 32296183]; SLC35A4 (IntAct/BioGRID) [PMID 32296183]; SMG5 (BioGRID) [PMID 33961781]; SMG7 (BioGRID) [PMID 33961781]; STON2 (BioGRID) [PMID 11381094]; SYNCRIP (BioGRID/HPRD) [PMID 10734137]; SYT1 (IntAct/BioGRID) [PMID 28514442, 33961781]; SYT5 (BioGRID) [PMID 33961781]; TF (IntAct/BioGRID) [PMID 32296183]; TGOLN2 (IntAct) [PMID 22909819]; THSD7B (IntAct/BioGRID) [PMID 32296183]; TMEM107 (IntAct/BioGRID) [PMID 32296183]; TMEM229B (IntAct/BioGRID) [PMID 32296183]; TRMT10A (BioGRID) [PMID 33961781]; TSPO2 (IntAct/BioGRID) [PMID 32296183]; UBE2O (BioGRID) [PMID 33961781]; UBE2Q1 (BioGRID) [PMID 33961781].
SYT2 interacts with UBE2R2 (BioGRID) [PMID 33961781]; UBXN7 (BioGRID) [PMID 33961781]; UTP25 (BioGRID) [PMID 33961781]; VAMP4 (IntAct/BioGRID) [PMID 32296183]; VLDLR (BioGRID) [PMID 33961781]; VTI1B (BioGRID) [PMID 33961781]; WDR55 (BioGRID) [PMID 33961781]; WDR70 (BioGRID) [PMID 33961781]; WNK1 (HPRD) [PMID 15350218]; ZG16B (IntAct) [PMID 22909819].